Organism: Homo sapiens
Source: Harmonizome dataset GeneSigDB Published Gene Signatures
Set type: PubMedID
Association: gene-PubMedID associations by PubMedID of publication reporting gene signature
Measurement: association by data aggregation

Genes (10):
APLP2 CREM KLF6 MAT2A NR4A1 PPP1R10 REL SERPINB9 SLC7A5 SRSF5

Gene set: 12586635-Figure1ba
Study: PMID:12586635
Link: http://genesigdb.org/genesigdb/signaturedetail.jsp?signatureId=12586635-Figure1ba
